ribonucleoprotein complex
Escherichia coli K-12, Gene Ontology annotations

A macromolecular complex that contains both RNA and protein molecules.

Identifier: GO:1990904
Synonyms: protein-RNA complex; RNA-protein complex; RNP
Parent terms: is a protein-containing complex
Child terms with annotated genes: ribonuclease P complex (1); ribosomal subunit (56); signal recognition particle (1)
Aspect: cellular component
Evidence codes: IBA biological aspect of ancestor; IDA direct assay; IEA electronic annotation

Genes annotated directly (2):
- ffh (signal recognition particle protein component): part of, IDA PMID:1701272; IEA
- bipA (50S ribosomal subunit assembly factor BipA): part of, IBA

Further genes annotated to more specific terms (57):
rpsG, rplC, rpsQ, rpsP, rpsF, rpsE, rplM, rplU, raiA, rpsO, rpmC, rplK, rpsA, rpsJ, rpsM, rpsB, rpsC, rplE, rplX, rpsN, rpsT, rpmE, rpmH, rplP, rplA,
rplW, rplJ, rpsL, rnpA, rpsS, rplD, rpmD, rpsD, rplR, rplL, rplN, rplQ, rplV, rpsU, rpsK, rplO, rpmI, rpmJ, rpmA, rpsR, rplI, ykgM, rplS, rpmG, rplB,
rpsI, rpmB, rpsH, rplY, rplT, rpmF, rplF
